microRNA: hsa-miR-378d
Species: Homo sapiens
Database: ENCORI (starBase), predicted sites supported by Argonaute CLIP-seq

Targets (455):
ABAT, AC025165.3, ACAP2, ACP1, ADAR, ADD2, ADGRE5, ADIPOR2, AGK, AGO1, AHCTF1, AKAP11, AKAP13, AL031708.1, AL035461.3, ALDH3A2, ALDH4A1, AMMECR1L, AMOT, ANKRD52, ANP32E, AP002748.5, AP2M1, AP5Z1, APLP2,
ARHGAP11A, ARHGEF12, ARID1A, ARID5B, ARL10, ARL8B, ARMH3, ASPM, ATF6, ATG12, ATP2B2, ATRN, ATXN7L3B, B3GALT6, BAZ1B, BBS1, BCCIP, BEND4, BICRA, BLTP3A, BMP2, BRAF, BRD3, BRD4, BSN,
C11orf87, C12orf43, C17orf58, C1orf116, C1orf21, C4orf46, CAB39, CALD1, CAMSAP3, CAND1, CAPRIN2, CAVIN1, CBX3, CCDC93, CCR7, CD55, CDC23, CDC50A, CDS2, CEBPG, CELSR3, CHAMP1, CHD9, CHPT1, CIZ1,
CLOCK, CMYA5, CNOT6, COL6A2, COX15, CPD, CRAMP1, CREBRF, CRLF3, CRLS1, CSRNP3, CTNNA1, CTTNBP2, DAP3, DBF4, DBN1, DCBLD2, DCK, DCTN5, DDAH1, DDI2, DDX3X, DDX6, DEDD, DFFA,
DGCR2, DGCR8, DHX36, DLAT, DMXL2, DYNC1LI2, DYRK1A, E2F2, EFNA5, EIF4E2, EIF4G3, ELK4, ENSA, ENTR1, ERGIC1, FAM219B, FAM8A1, FBXL20, FGF12, FGFBP3, FKBP5, FKBP9, FLNA, FMNL3, FOSL1,
FOSL2, FRS2, FURIN, FYCO1, FZD5, GALNT3, GALNT6, GATA2, GDAP1, GET1, GFPT1, GLOD4, GNA13, GNG12, GOLGA3, GPM6B, GPR180, GPT2, GSTA4, GUCD1, HACD2, HAPSTR1, HARS1, HERC2, HIC2,
HIPK2, HIPK3, HIVEP3, HMGCS1, HNRNPA1, HSPA12A, ICE2, IGF1R, IGF2BP1, IGFBP4, IL6ST, INHBB, INO80E, INTS4, IPO9, IRGQ, ISCA1, ITGA2, ITPRIPL2, JADE2, JPT2, KCNIP2, KCNJ10, KCNJ11, KDM5A,
KDM5C, KLHL21, KLK4, KMT2A, KMT2D, KMT2E, KNOP1, KPNA6, LDLRAD2, LETM1, LIPG, LNPEP, LRRC20, MACROH2A1, MAFG, MAGI3, MAP1B, MAPK1, MARCKS, MARK2, MBIP, MED26, MEF2D, MGAT5, MKLN1,
MLXIP, MMS19, MNT, MOCS1, MREG, MROH7-TTC4, MRPS16, MRTFB, MSI2, MSL2, MTCL2, MYO18A, MYO1B, NAA15, NAPG, NCAPD2, NCAPG, NCEH1, NCOR2, NCR3LG1, NDFIP2, NECTIN1, NF1, NFAT5, NFIX,
NFX1, NHLRC2, NHSL3, NISCH, NKX3-1, NMNAT2, NR3C1, NRP1, NSG2, NT5DC1, NT5DC3, NT5E, NUAK2, NUB1, NUFIP2, NUMB, NUP155, NUP160, NUP210, NUP58, NYNRIN, ORAI1, PAFAH1B1, PAK2, PAPOLA,
PDCD7, PDIA4, PDIK1L, PDK1, PDS5A, PDXP, PEBP1, PEF1, PEG10, PGR, PHC1, PHC3, PHF20, PI4K2A, PIGS, PIK3R3, PIM2, PINX1, PIP4K2A, PITPNA, PITPNM2, PLAGL2, PLEKHA2, PLEKHG5, PLEKHO2,
PLPP2, PMP22, PODXL, POLA2, POLR2C, POU2F1, PPARA, PPFIA2, PPM1K, PPP1R8, PRKAR1A, PRKDC, PRRC2C, PSMD1, PTGES3, PTK2, PTPN11, PTPRT, PUS7L, PWP1, RAB10, RAB13, RALGAPB, RAN, RANBP10,
RAP1A, RAPGEF5, RAPH1, RBM14, RBM14-RBM4, RBM4, RBM8A, RBMS1, RBX1, RCC2, RDH10, RDH11, REST, RFC1, RHBDD1, RIMS4, RIPOR1, RIT1, RLIG1, RMND5A, RNF168, ROBO4, RPL15, RPL23A, RPL31,
RPN2, RPS6KA2, RSL1D1, RTL10, SAMD1, SAR1B, SARM1, SBDS, SBF1, SCML1, SCRG1, SDAD1, SEC63, SECISBP2L, SELENOW, SEMA7A, SERINC1, SESTD1, SETD5, SETD7, SFSWAP, SFT2D2, SFT2D3, SFXN5, SGCB,
SHANK3, SIAH2, SKP1, SKP2, SLC25A13, SLC25A6, SLC29A1, SLC2A1, SLC31A1, SLC38A1, SLC60A1, SLC7A1, SLC7A5, SLC7A6, SLF2, SMURF2, SOBP, SOX6, SOX7, SPATA2, SPOPL, SRSF3, SSH1, SSH2, STYX,
SUCO, TACC1, TAF4, TAOK2, TBC1D16, TBC1D20, TBCK, TBR1, TBX3, TCF3, TENT4B, TFCP2L1, TGFBRAP1, THUMPD1, TMEM167A, TMEM181, TMEM245, TMEM86A, TNS3, TOB2, TOLLIP, TOR1B, TRIM4, TRIM44, TSFM,
TTC4, TTC5, TUBA1A, TUBA1B, TUBA1C, TULP4, UBE2B, UBE2W, UBL4A, UBR1, USP53, VAMP2, VANGL1, VAT1L, VCP, VKORC1L1, VPS35, WARS1, WASL, WDCP, WDR75, WSB1, WSB2, WWTR1, XPNPEP3,
XPO5, XYLB, YWHAG, Z83844.2, ZBTB18, ZBTB20, ZBTB5, ZC3H18, ZC3H7B, ZC3HAV1, ZC3HAV1L, ZCCHC24, ZDHHC2, ZDHHC9, ZFP36L2, ZHX1, ZKSCAN1, ZMIZ2, ZNF134, ZNF189, ZNF207, ZNF317, ZNF331, ZNF507, ZNF623,
ZNF638, ZNF652, ZNF704, ZNF776, ZRANB1
